Relations of Homo sapiens GDF7 in MSigDB transcription factor motif sets, through Pathway Commons

GDF7 has its expression controlled by CRX; GATA3; HAND1; PBX1; PDX1; SPZ1; STAT1.